# X-linked spermatogenic failure 3

Organism: Mus musculus
Source: Alliance of Genome Resources disease annotations
Evidence codes: IEA electronic annotation

A spermatogenic failure characterized by asthenoteratozoospermia with multiple morphologic abnormalities of the flagella that has material basis in hemizygous mutation in the CFAP47 gene on chromosome Xp21.1.

Associated genes (1):
- Cfap47 (cilia and flagella associated protein 47): implicated via orthology, IEA based on CFAP47 (Hsa)

Identifier: DOID:0112274
Synonyms: SPGFX3
Parent terms: is a X-linked recessive disease; is a spermatogenic failure
